Organism: Rattus norvegicus
Source: Rat Genome Database disease ontology annotations
Evidence codes: ISO sequence orthology

Genes annotated directly (1):
- Ntf4 (neurotrophin 4): ISO from CTD; ISO from OMIM; ISO from ClinVar PMID:25741868

Disease: Glaucoma 1, Open Angle, O
Identifier: DOID:9007746
Synonyms: Glc1o; NTF4-RELATED CONDITION; Primary Open Angle Glaucoma-1O
Parent terms: is a primary open angle glaucoma
